# hsa-miR-615-3p

Organism: Homo sapiens
Source: miEAA, NPInter mature

microRNAs (2):
hsa-miR-106a-3p, hsa-miR-3917
